Organism: Rattus norvegicus
Source: miEAA, KEGG mature

microRNAs (32):
- rno-miR-26a-5p
- rno-miR-216a-5p
- rno-miR-384-5p
- rno-miR-290
- rno-miR-24-3p
- rno-miR-26b-5p
- rno-miR-342-3p
- rno-miR-141-3p
- rno-miR-146a-5p
- rno-miR-1-3p
- rno-miR-144-3p
- rno-miR-30a-5p
- rno-let-7a-5p
- rno-miR-30c-5p
- rno-miR-132-3p
- rno-miR-30b-5p
- rno-miR-181a-5p
- rno-miR-29a-3p
- rno-miR-15b-5p
- rno-miR-30e-5p
- rno-miR-9a-5p
- rno-miR-351-5p
- rno-miR-133a-5p
- rno-miR-350
- rno-miR-21-3p
- rno-miR-34a-5p
- rno-miR-212-3p
- rno-miR-124-3p
- rno-miR-21-5p
- rno-miR-16-5p
- rno-miR-30c-1-3p
- rno-miR-150-5p

microRNA set: Sphingolipid signaling pathway
